Organism: Mus musculus
Source: TransmiR v3, ChIP-seq

Level 1: binding at a predicted promoter (241):
mmu-mir-6344, mmu-mir-3079, mmu-mir-19b-1, mmu-mir-762, mmu-mir-6982, mmu-mir-687, mmu-mir-1188, mmu-mir-497b, mmu-mir-142a, mmu-mir-8105, mmu-mir-9b-3, mmu-mir-6420, mmu-mir-6347, mmu-mir-6385, mmu-mir-126a, mmu-mir-10b, mmu-mir-24-2, mmu-mir-27a, mmu-mir-1946b, mmu-mir-93, mmu-mir-103-1, mmu-mir-5627, mmu-mir-711, mmu-mir-6927, mmu-mir-6406,
mmu-mir-181a-2, mmu-mir-7072, mmu-mir-3092, mmu-mir-292b, mmu-mir-181b-2, mmu-mir-92a-1, mmu-mir-6394, mmu-mir-6912, mmu-mir-7025, mmu-mir-5128, mmu-mir-12206, mmu-mir-6981, mmu-mir-484, mmu-mir-1932, mmu-mir-6386, mmu-mir-338, mmu-mir-18a, mmu-mir-22, mmu-mir-7240, mmu-mir-5615-1, mmu-mir-695, mmu-mir-20a, mmu-mir-342, mmu-mir-370, mmu-mir-8111,
mmu-mir-5129, mmu-mir-1970c, mmu-mir-193a, mmu-mir-1271, mmu-mir-6236, mmu-mir-5136, mmu-mir-3059, mmu-mir-574, mmu-mir-8100, mmu-mir-9-1, mmu-mir-6346, mmu-mir-6948, mmu-mir-24-1, mmu-mir-124-3, mmu-mir-12202, mmu-mir-692-2, mmu-mir-670, mmu-mir-8110, mmu-mir-688, mmu-mir-7656, mmu-mir-135a-1, mmu-mir-7226, mmu-mir-5135, mmu-mir-8119, mmu-mir-3065,
mmu-mir-1936, mmu-mir-680-3, mmu-mir-290b, mmu-mir-12180, mmu-mir-7658, mmu-mir-6537, mmu-mir-7012, mmu-mir-6546, mmu-mir-879, mmu-mir-125b-1, mmu-mir-130a, mmu-mir-12191, mmu-mir-3960, mmu-mir-8113, mmu-mir-196a-1, mmu-mir-6969, mmu-mir-7022, mmu-mir-100, mmu-mir-1963, mmu-mir-1931, mmu-mir-496b, mmu-mir-124-2, mmu-mir-12183, mmu-mir-6944, mmu-mir-1231,
mmu-mir-12195, mmu-mir-8109, mmu-mir-25, mmu-mir-205, mmu-mir-9-3, mmu-mir-7011, mmu-mir-6416, mmu-mir-3086, mmu-mir-6915, mmu-mir-12181, mmu-mir-3473d, mmu-mir-8120, mmu-mir-3093, mmu-mir-5118, mmu-mir-6376, mmu-mir-17, mmu-mir-1897, mmu-mir-7044, mmu-mir-138-2, mmu-mir-6961, mmu-mir-7075, mmu-mir-12187, mmu-mir-151, mmu-mir-3103, mmu-mir-874,
mmu-mir-6366, mmu-mir-8096, mmu-mir-6383, mmu-mir-7578, mmu-mir-1941, mmu-mir-7688, mmu-mir-6980, mmu-mir-6896, mmu-mir-7220, mmu-mir-219c, mmu-mir-12188, mmu-mir-7671, mmu-mir-1902, mmu-mir-3100, mmu-mir-7007, mmu-mir-26a-1, mmu-mir-12197, mmu-mir-6923, mmu-mir-684-2, mmu-mir-7216, mmu-mir-340, mmu-mir-219a-1, mmu-mir-3535, mmu-mir-23a, mmu-mir-1195,
mmu-mir-341, mmu-mir-12198, mmu-mir-6397, mmu-mir-101c, mmu-mir-6369, mmu-mir-181d, mmu-mir-7061, mmu-mir-7004, mmu-mir-326, mmu-mir-1668, mmu-mir-6361, mmu-mir-3099, mmu-mir-7212, mmu-mir-12185, mmu-mir-129-2, mmu-mir-7023, mmu-mir-12182, mmu-mir-5101, mmu-mir-3089, mmu-mir-700, mmu-mir-6924, mmu-mir-7233, mmu-mir-6481, mmu-mir-19a, mmu-mir-7657,
mmu-mir-6977, mmu-mir-5119, mmu-mir-3074-2, mmu-mir-12192, mmu-mir-2861, mmu-mir-7040, mmu-mir-7019, mmu-mir-3081, mmu-let-7a-2, mmu-mir-760, mmu-mir-204, mmu-mir-615, mmu-mir-7088, mmu-mir-203, mmu-mir-8116, mmu-mir-27b, mmu-mir-6914, mmu-mir-8115, mmu-mir-3966, mmu-mir-3063, mmu-mir-194-1, mmu-mir-5104b, mmu-mir-331, mmu-mir-6907, mmu-mir-1843a,
mmu-mir-7666, mmu-mir-21c, mmu-mir-3058, mmu-mir-30a, mmu-mir-7659, mmu-mir-215, mmu-mir-6410, mmu-mir-6933, mmu-mir-106b, mmu-mir-6391, mmu-mir-10a, mmu-mir-1945, mmu-mir-5098, mmu-mir-5107, mmu-mir-6367, mmu-mir-12201, mmu-mir-6399, mmu-mir-7039, mmu-mir-12186, mmu-mir-12184, mmu-mir-23b, mmu-mir-6957, mmu-mir-3083b, mmu-mir-12193, mmu-mir-1898,
mmu-mir-5620, mmu-mir-1191b, mmu-mir-135b, mmu-mir-3473c, mmu-mir-3967, mmu-mir-365-2, mmu-mir-3095, mmu-mir-12196, mmu-mir-181c, mmu-mir-7680, mmu-mir-7673, mmu-mir-7047, mmu-mir-7085, mmu-mir-7681, mmu-mir-7006, mmu-mir-708

Level 2: binding at a promoter supported by high-throughput data (415):
mmu-mir-5131, mmu-mir-101b, mmu-mir-146b, mmu-mir-3473e, mmu-mir-5623, mmu-mir-7005, mmu-mir-6400, mmu-mir-6911, mmu-mir-107, mmu-mir-7a-1, mmu-mir-7074, mmu-mir-3473g, mmu-mir-697, mmu-mir-29c, mmu-mir-1956, mmu-let-7c-2, mmu-let-7f-1, mmu-mir-6953, mmu-mir-1198, mmu-mir-3094, mmu-mir-3108, mmu-mir-7678, mmu-mir-7033, mmu-mir-7117, mmu-mir-7054,
mmu-mir-1933, mmu-mir-6995, mmu-mir-7089, mmu-mir-339, mmu-mir-877, mmu-mir-31, mmu-mir-330, mmu-mir-5100, mmu-mir-7032, mmu-mir-26a-2, mmu-mir-6992, mmu-mir-1967, mmu-mir-7238, mmu-mir-1b, mmu-mir-6989, mmu-mir-6963, mmu-mir-1929, mmu-mir-429, mmu-mir-707, mmu-mir-6345, mmu-mir-7116, mmu-mir-6942, mmu-mir-686, mmu-mir-30c-1, mmu-mir-721,
mmu-mir-3102, mmu-mir-7009, mmu-mir-7081, mmu-mir-6905, mmu-mir-7065, mmu-mir-3572, mmu-mir-5130, mmu-mir-6949, mmu-mir-6987, mmu-mir-7078, mmu-mir-6994, mmu-mir-6903, mmu-mir-3109, mmu-mir-7031, mmu-mir-1949, mmu-mir-6954, mmu-mir-5621, mmu-mir-6931, mmu-mir-16-2, mmu-mir-6965, mmu-mir-6900, mmu-mir-3473f, mmu-mir-5622, mmu-mir-293, mmu-mir-7672,
mmu-mir-1958, mmu-mir-8118, mmu-let-7g, mmu-mir-322, mmu-mir-7225, mmu-mir-6958, mmu-mir-6922, mmu-mir-677, mmu-mir-7064, mmu-mir-7669, mmu-mir-1947, mmu-mir-1983, mmu-mir-1950, mmu-mir-6935, mmu-mir-6769b, mmu-let-7a-1, mmu-mir-6904, mmu-mir-28c, mmu-mir-7083, mmu-mir-148b, mmu-mir-7046, mmu-mir-1930, mmu-mir-709, mmu-mir-7066, mmu-mir-350,
mmu-mir-7073, mmu-mir-7013, mmu-mir-6966, mmu-mir-6938, mmu-mir-3091, mmu-mir-1894, mmu-mir-1903, mmu-mir-6418, mmu-mir-7079, mmu-mir-6993, mmu-mir-3076, mmu-mir-7237, mmu-mir-7008, mmu-mir-7035, mmu-mir-5123, mmu-mir-199b, mmu-mir-6930, mmu-mir-367, mmu-mir-6997, mmu-mir-450b, mmu-mir-6926, mmu-mir-6978, mmu-mir-3547, mmu-mir-6918, mmu-mir-7041,
mmu-mir-3084-1, mmu-mir-30d, mmu-mir-145a, mmu-mir-149, mmu-mir-6947, mmu-mir-3101, mmu-mir-693, mmu-mir-5710, mmu-mir-214, mmu-mir-7069, mmu-mir-7652, mmu-mir-1957a, mmu-mir-7003, mmu-mir-491, mmu-mir-7034, mmu-mir-7002, mmu-mir-1951, mmu-mir-3084-2, mmu-mir-15a, mmu-mir-5709, mmu-mir-3066, mmu-mir-335, mmu-mir-139, mmu-mir-8106, mmu-mir-1291,
mmu-mir-1306, mmu-mir-143, mmu-mir-6999, mmu-mir-1955, mmu-mir-3569, mmu-mir-7036b, mmu-mir-7018, mmu-mir-704, mmu-mir-7664, mmu-mir-5121, mmu-mir-706, mmu-mir-3097, mmu-mir-8093, mmu-mir-8098, mmu-mir-125b-2, mmu-mir-7071, mmu-mir-99b, mmu-mir-200a, mmu-mir-7067, mmu-mir-450a-1, mmu-mir-3154, mmu-mir-6991, mmu-mir-3073a, mmu-mir-302b, mmu-mir-302d,
mmu-mir-6952, mmu-mir-7077, mmu-mir-7676-1, mmu-mir-8114, mmu-mir-652, mmu-mir-1948, mmu-let-7c-1, mmu-mir-7090, mmu-mir-7661, mmu-mir-6973a, mmu-mir-15b, mmu-mir-3618, mmu-mir-6909, mmu-mir-3075, mmu-mir-3087, mmu-mir-5618, mmu-mir-6996, mmu-mir-185, mmu-mir-7676-2, mmu-mir-719, mmu-mir-6959, mmu-mir-191, mmu-mir-7674, mmu-mir-7030, mmu-mir-6968,
mmu-mir-1190, mmu-mir-99a, mmu-mir-2139, mmu-mir-7682, mmu-mir-6956, mmu-mir-598, mmu-mir-7049, mmu-mir-16-1, mmu-mir-211, mmu-mir-6937, mmu-mir-6925, mmu-mir-291a, mmu-mir-29b-1, mmu-mir-6902, mmu-mir-1982, mmu-mir-146a, mmu-mir-761, mmu-mir-6975, mmu-mir-5106, mmu-mir-7687, mmu-mir-6967-1, mmu-mir-7059, mmu-mir-6934, mmu-mir-345, mmu-mir-3474,
mmu-mir-7051, mmu-mir-664, mmu-mir-5616, mmu-mir-744, mmu-mir-7053, mmu-mir-5125, mmu-mir-6392, mmu-mir-302a, mmu-mir-7048, mmu-mir-324, mmu-mir-7115, mmu-mir-6955, mmu-mir-705, mmu-mir-7027, mmu-mir-7052, mmu-mir-7665, mmu-mir-21a, mmu-mir-6946, mmu-mir-6984, mmu-mir-6985, mmu-mir-6936, mmu-mir-6921, mmu-mir-701, mmu-let-7i, mmu-mir-7000,
mmu-mir-7024, mmu-mir-6403, mmu-mir-6988, mmu-mir-5625, mmu-mir-130b, mmu-mir-6951, mmu-mir-3062, mmu-mir-8104, mmu-mir-7655, mmu-mir-6970, mmu-mir-1249, mmu-mir-148a, mmu-mir-33, mmu-mir-7082, mmu-mir-5046, mmu-mir-3064, mmu-mir-199a-2, mmu-mir-1938, mmu-mir-320, mmu-mir-542, mmu-mir-223, mmu-mir-219b, mmu-mir-6960, mmu-mir-351, mmu-mir-1927,
mmu-mir-1966, mmu-mir-1191a, mmu-mir-7015, mmu-mir-7677, mmu-mir-6967-2, mmu-mir-186, mmu-mir-7037, mmu-let-7d, mmu-mir-5122, mmu-mir-6962, mmu-mir-294, mmu-mir-7650, mmu-mir-9769, mmu-mir-6986, mmu-mir-423, mmu-mir-1893, mmu-mir-7670, mmu-mir-5133, mmu-mir-1843b, mmu-mir-6371, mmu-mir-7651, mmu-mir-6976, mmu-mir-6908, mmu-mir-1934, mmu-mir-7235,
mmu-mir-3057, mmu-mir-7660, mmu-mir-1960, mmu-mir-3088, mmu-mir-343, mmu-mir-7675, mmu-mir-3077, mmu-mir-3067, mmu-mir-1942, mmu-mir-7058, mmu-mir-7663, mmu-mir-125a, mmu-mir-28a, mmu-mir-103-2, mmu-mir-6920, mmu-mir-7654, mmu-mir-6929, mmu-mir-6387, mmu-mir-6945, mmu-mir-7021, mmu-mir-7026, mmu-mir-6971, mmu-mir-1962, mmu-mir-193b, mmu-mir-8094,
mmu-mir-425, mmu-mir-6899, mmu-mir-128-1, mmu-mir-29b-2, mmu-mir-6964, mmu-mir-7020, mmu-mir-5103, mmu-mir-546, mmu-mir-7648, mmu-mir-503, mmu-mir-302c, mmu-mir-3060, mmu-mir-8112, mmu-mir-6979, mmu-mir-8097, mmu-mir-3098, mmu-mir-499, mmu-mir-1192, mmu-mir-26b, mmu-mir-200b, mmu-mir-7016, mmu-mir-5134, mmu-mir-6541, mmu-mir-7647, mmu-mir-291b,
mmu-mir-5619, mmu-mir-7087, mmu-mir-5113, mmu-mir-3082, mmu-mir-30e, mmu-mir-6910, mmu-mir-301a, mmu-mir-92b, mmu-mir-8092, mmu-mir-6913, mmu-mir-1247, mmu-mir-6898, mmu-mir-290a, mmu-mir-207, mmu-mir-6990, mmu-mir-7118, mmu-mir-1892, mmu-mir-692-1, mmu-mir-6916, mmu-mir-7036a, mmu-mir-3068, mmu-mir-8107, mmu-mir-7227, mmu-mir-295, mmu-mir-7017,
mmu-mir-7060, mmu-mir-9768, mmu-mir-129-1, mmu-mir-5617, mmu-mir-450a-2, mmu-mir-8101, mmu-mir-702, mmu-mir-5116, mmu-mir-3069, mmu-mir-8108, mmu-mir-7001, mmu-mir-301b, mmu-mir-7068, mmu-mir-6407, mmu-mir-6897, mmu-mir-7042, mmu-mir-3061, mmu-mir-7038, mmu-mir-8102, mmu-mir-8090, mmu-mir-29a, mmu-let-7e, mmu-mir-7662, mmu-mir-6374, mmu-mir-7214,
mmu-mir-7236, mmu-mir-7667, mmu-mir-7084, mmu-mir-5114, mmu-mir-5124a, mmu-mir-292a, mmu-mir-210, mmu-let-7b, mmu-mir-7063, mmu-mir-6998, mmu-mir-678, mmu-mir-365-1, mmu-mir-6928, mmu-mir-199a-1, mmu-mir-32

Transcription factor: Kmt2d (lysine (K)-specific methyltransferase 2D)
